microRNA set: Fam195b
Species: Mus musculus
Database: miEAA, miRTarBase mature

microRNAs (1):
mmu-miR-324-3p
